Organism: Homo sapiens
Source: Enrichr library PFOCR Pathways 2023
Set type: genes read from a pathway figure of a published paper
Resource: https://pfocr.wikipathways.org/

Genes (11):
BTBD7, CDH1, FGF10, FGF7, FGFR2, LOX, LRP5, MMP14, MMP2, MMP3, RHOA

Gene list: PMC4316204 F3
Study: PMC4316204
